# glucose transporter type 1 deficiency syndrome

Organism: Xenopus tropicalis
Source: Alliance of Genome Resources disease annotations
Evidence codes: IEA electronic annotation

A glucose metabolism disease characterized by deficient glucose transport over the blood-brain barrier and reduced glucose availability in the central nervous system that has material basis in mutation in the SLC2A1 gene on chromosome 1p34.2.

Associated genes (1):
- slc2a1 (solute carrier family 2 (facilitated glucose transporter), member 1): implicated via orthology, IEA based on SLC2A1 (Hsa)

Identifier: DOID:0070560
Synonyms: Glucose transport defect, blood-brain barrier; glucose transporter protein syndrome; Glucose transporter type1 (GLUT-1) deficiency; GLUT1 deficiency syndrome; GLUT1DS; PROGRESSIVE EXTRAPYRAMIDAL MOVEMENT DISORDER
Parent terms: is a autosomal genetic disease; is a syndrome; is a glucose metabolism disease
Child terms with annotated genes: glucose transporter type 1 deficiency syndrome 1 (1); dystonia 9 (1); glucose transporter type 1 deficiency syndrome 2 (1)
